Organism: Mus musculus
Source: miEAA, NPInter mature

microRNAs (12):
- mmu-miR-6540-5p
- mmu-miR-335-5p
- mmu-miR-138-5p
- mmu-miR-489-3p
- mmu-miR-181c-5p
- mmu-miR-181a-5p
- mmu-miR-5624-3p
- mmu-miR-181b-5p
- mmu-miR-136-5p
- mmu-miR-181d-5p
- mmu-miR-877-5p
- mmu-miR-682

microRNA set: NONMMUG016621
